# CSK (C-terminal Src kinase)

Organism: Homo sapiens
Source: KEA3, The Kinase Library library
Content: substrates predicted from peptide-array kinase motifs

Predicted substrates (72):
- NFYA (nuclear transcription factor Y subunit alpha)
- CD300A (CD300a molecule)
- ARHGAP33 (Rho GTPase activating protein 33)
- ARHGAP35 (Rho GTPase activating protein 35)
- MPZL1 (myelin protein zero like 1)
- DBNL (drebrin like)
- LPIN1 (lipin 1)
- DOK3 (docking protein 3)
- PLXDC2 (plexin domain containing 2)
- SRCIN1 (SRC kinase signaling inhibitor 1)
- PARD6B (par-6 family cell polarity regulator beta)
- EPHA7 (EPH receptor A7)
- SCARF1 (scavenger receptor class F member 1)
- TACC3 (transforming acidic coiled-coil containing protein 3)
- NAALADL2 (N-acetylated alpha-linked acidic dipeptidase like 2)
- DAB1 (DAB adaptor protein 1)
- NYAP2 (neuronal tyrosine-phosphorylated phosphoinositide-3-kinase adaptor 2)
- CD300LF (CD300 molecule like family member f)
- YES1 (YES proto-oncogene 1, Src family tyrosine kinase)
- CD300LB (CD300 molecule like family member b)
- CNOT9 (CCR4-NOT transcription complex subunit 9)
- BCR (BCR activator of RhoGEF and GTPase)
- PAG1 (phosphoprotein membrane anchor with glycosphingolipid microdomains 1)
- CD226 (CD226 molecule)
- CLEC12B (C-type lectin domain family 12 member B)
- ARHGEF15 (Rho guanine nucleotide exchange factor 15)
- GTF2E1 (general transcription factor IIE subunit 1)
- ARHGAP42 (Rho GTPase activating protein 42)
- OPHN1 (oligophrenin 1)
- LSM14B (LSM family member 14B)
- NIPSNAP1 (nipsnap homolog 1)
- SLITRK6 (SLIT and NTRK like family member 6)
- TEX2 (testis expressed 2)
- PTK2B (protein tyrosine kinase 2 beta)
- ACLY (ATP citrate lyase)
- AXL (AXL receptor tyrosine kinase)
- UMPS (uridine monophosphate synthetase)
- MARVELD3 (MARVEL domain containing 3)
- PBK (PDZ binding kinase)
- FLT3 (fms related receptor tyrosine kinase 3)
- TMC5 (transmembrane channel like 5)
- PRAG1 (PEAK1 related, kinase-activating pseudokinase 1)
- KLC2 (kinesin light chain 2)
- LIFR (LIF receptor subunit alpha)
- ANTXR1 (ANTXR cell adhesion molecule 1)
- ARHGEF10L (Rho guanine nucleotide exchange factor 10 like)
- DOK1 (docking protein 1)
- ARHGEF40 (Rho guanine nucleotide exchange factor 40)
- ARHGEF2 (Rho/Rac guanine nucleotide exchange factor 2)
- RAF1 (Raf-1 proto-oncogene, serine/threonine kinase)
- ZNF512 (zinc finger protein 512)
- CCT8 (chaperonin containing TCP1 subunit 8)
- HDAC3 (histone deacetylase 3)
- TASOR2 (transcription activation suppressor family member 2)
- PALMD (palmdelphin)
- GAB1 (GRB2 associated binding protein 1)
- TOM1L1 (target of myb1 like 1 membrane trafficking protein)
- MPP7 (MAGUK p55 scaffold protein 7)
- TMEM192 (transmembrane protein 192)
- CAT (catalase)
- PTPN6 (protein tyrosine phosphatase non-receptor type 6)
- FAM107B (family with sequence similarity 107 member B)
- ARAF (A-Raf proto-oncogene, serine/threonine kinase)
- PATJ (PATJ crumbs cell polarity complex component)
- ABLIM3 (actin binding LIM protein family member 3)
- TRIP10 (thyroid hormone receptor interactor 10)
- SRC (SRC proto-oncogene, non-receptor tyrosine kinase)
- ARAP3 (ArfGAP with RhoGAP domain, ankyrin repeat and PH domain 3)
- PLXNB1 (plexin B1)
- LYN (LYN proto-oncogene, Src family tyrosine kinase)
- SKAP1 (src kinase associated phosphoprotein 1)
- SH3PXD2A (SH3 and PX domains 2A)
